Organism: Drosophila melanogaster
Source: Gene Ontology annotations
Aspect: biological process
Evidence codes: IMP mutant phenotype

Genes annotated directly (2):
- Antp (Antennapedia): involved in, IMP PMID:16299391
- hth (homothorax): involved in, IMP PMID:16778079

GO term: specification of segmental identity, antennal segment
The specification of the characteristic structures of the antennal segment following establishment of segment boundaries. Identity is considered to be the aggregate of characteristics by which a structure is recognized.
Identifier: GO:0007383
Parent terms: is a specification of segmental identity, head; part of anterior head segmentation
